Organism: Homo sapiens
Source: Harmonizome dataset COSMIC Cell Line Gene Mutation Profiles
Set type: cell line
Association: gene-cell line associations by mutation of gene in cell line
Measurement: gene mutation by data aggregation

Genes (760):
SLIT2, FOLR2, KNDC1, ZBTB41, AZU1, TSPAN18, PDLIM4, FAM171B, AJAP1, NLGN4X, HIVEP1, GSTA5, OR51B4, ADGRL4, PLEKHM1, GNAS, IKZF4, FMO6P, RBM10, PHACTR2, UBR7, HTR1E, SLC29A4, MYOZ2, ACAD11,
SPARCL1, LPIN3, BPHL, SP140L, PTPRN2, GUSB, SPHKAP, EI24, SPOP, UBE2O, NUP37, VAV1, MYH4, TM2D1, PTPRT, MUC16, MYT1, MATR3, PGK2, PTGER3, UBR4, CNNM2, BRINP2, IFT80, IL23R,
RHBDL2, P2RY11, ADAMTS19, GRIK2, UGGT1, ADGRE4P, GABRB1, CLN6, CRISP3, KIF20B, MYH2, KRT6B, KATNAL2, POSTN, LEPR, KBTBD4, TEX14, PIGS, WNK3, ADGRV1, PLCG2, PCDHGA6, GOLPH3L, ANKRD44, CRISPLD1,
DNAH9, TRIM37, HSPG2, TG, EPS15L1, PLXNA4, TAF4B, GON4L, NRP1, APOL4, SLC6A4, CD53, ZFP28, PRSS37, KIAA1210, PCDHG@, FER1L6, OR2W1, HABP2, MDC1, RBM47, MUC6, HSPBP1, APOB, RUNX1T1,
USP38, TECTA, SUN2, OPN3, MFSD11, TUT7, CACNA2D2, AMOTL1, YTHDC2, SRPK2, PSMB7, KCNAB1, GRB2, COL11A2, KLK5, TMTC1, USH2A, ADAM22, DNAJB9, SOX30, ADGRF5, FGL1, LRFN2, GLRA4, RAB34,
PIGL, UROC1, FLG, PLEKHG3, LIMCH1, PPP4R2, ASXL3, CASC3, AMD1, STXBP3, TMBIM6, USP51, RBP3, SIK2, MROH2B, LYPD3, OR5W2, POM121L12, CHCHD6, RYR3, SIPA1L2, CHD1L, FAT1, KRIT1, TMEM225,
MARCHF6, AHNAK, GHR, WDR4, ALAS2, LSM14B, NT5E, CYP27C1, AFF4, REM1, P2RY1, OR4X1, GPC5, STYXL2, FLRT3, MPP3, AGK, CASK, AMPD1, SLC35E1, AHNAK2, LMTK2, SNX5, ZNF71, PCDHA5,
PPP3CC, MYH11, MUC17, RINT1, OR6A2, ZNF140, DIRC1, CDC42BPA, ZNF223, CSPP1, GP5, SLC9C2, DNAH3, SLAIN1, TUBGCP2, CCDC15, OXNAD1, ACAN, H2AC20, CHD7, ZNF778, ERBB4, SIPA1L1, EXTL1, SEMA4A,
NAT10, BPNT1, LZTS1, NDNF, ARHGAP45, SLC35G1, ARHGAP10, SERTAD4, OSTC, ITGAM, GBA1, MAPKBP1, SIRPB2, NIN, TFDP3, TRIM28, ASTN1, TENT5D, NLRX1, STEAP1, DYNC2H1, WDR19, KRAS, BRMS1, RTN1,
BRI3BP, DDX17, CRYBB1, ZNF208, FCRL3, RNF40, ADGRD1, SPEF2, APBA2, ZNF519, DDX60L, COBL, PSME4, SMARCAL1, KCNT2, RNF19A, ADGRE1, STBD1, BPIFB2, CNTRL, SEMA3D, RSPH10B2, NEK6, ACSS1, NCOR2,
PCDHGA3, NIPBL, SMARCA5, HFE, TPR, ZNF729, DENND5B, TMEM8B, USP26, PDE4DIP, GPAA1, SPTBN5, HGF, ZNF804A, PRXL2B, ZNF280D, NIPAL4, CUL7, TBK1, CPAMD8, NTNG1, XAF1, DHX8, PTPRF, ACSM2A,
CEP135, TGS1, MXRA5, KATNIP, NPHS2, PKHD1L1, OR5P2, LRP5, LCN6, CCDC175, SNX6, IKZF3, REV1, CDH11, SLC28A3, ATP1A4, POLD1, DDX10, CASS4, DCAF4L2, MUC12, PRC1, P2RX2, ZNF804B, RXRG,
USP7, ITIH6, PCOLCE2, KCNJ6, AFP, TRAPPC8, CIMIP4, CD109, CACNB2, GRAMD2B, FUBP1, OR2T1, CR2, ZNF229, ZC2HC1C, PCDHGA2, CST11, FCHSD1, KLK9, ZNF814, MYBPC3, ARID4B, CD5L, DSP, CD160,
LRRC47, NCKAP1, H1-4, HLA-DQB1, FNDC1, CYTH1, DYSF, SAMHD1, SPTA1, POGLUT2, ZFP62, ABCA13, NEB, MLH3, BARHL1, APP, SOWAHC, SORBS3, LRP1B, TMEM182, ADAMTSL2, SNTG2, POTEG, TTC6, NCKIPSD,
NEIL3, G2E3, FERD3L, RAC1, KIF2B, HDAC6, MAP3K5, SVIL, NLRP12, OBSL1, KIF2C, BPTF, CACNA1S, HPSE2, BDP1, BCAR1, TLR10, SEMA5A, CSMD1, PCDHB4, BMPER, RFXANK, OR10J3, VWF, TRIM48,
SERPINA7, COL6A3, REG3A, ERO1B, NXF3, NBEA, ZNF736, ZNF547, ROBO4, KIAA1755, DAGLA, DPH1, ZNF618, NMNAT1, LAMB4, PRKCQ, ECE2, FGFR1, ATP2B2, AXIN1, PYGB, PDE1C, LOXHD1, SRPRA, DAXX,
MMAA, ZNF493, FAT3, GRIP1, NLRP5, ACAA2, WWTR1, PPT2, JMY, HJV, BCL7A, ADAMTSL3, OTOF, OR14K1, MYO18B, BRCA1, ROCK2, OR8D4, TAF15, ZSCAN20, FLOT1, HDAC3, ABI3BP, ARGFX, RP1,
CALCR, PTPRC, KIF21B, GRIN2B, KIRREL3, DPEP1, GPR4, SH3BP4, XCL1, VDAC2, OR52N5, HDAC4, SLC27A6, PAPPA2, TTC23, CNTNAP4, CCDC74A, ABL1, TAS2R1, FARS2, DNAJA2, UNC80, TIMM17A, KCNE5, CCDC88C,
BTRC, NAA38, TAF1L, SLC9B1, UGT3A1, LGI3, TMC6, MICALL2, HECW1, RING1, HELZ2, CCDC93, SLITRK6, ZNF638, DHX33, ACSM4, SEMG1, GH1, NEURL4, SPTBN1, EGFR, CERS1, RGPD3, EML5, GRIK4,
ACVR1, LILRB2, ZBP1, HIVEP3, PPM1A, CEP85, SF3B4, RABGAP1L, TP53BP2, LATS2, ZNF470, ESRRB, SYTL3, PTCHD1, CFAP53, H2AC13, PLA2G4F, DEFB108B, EPB41L2, DOCK7, FUCA2, FREM2, PSMD5, TTN, SEPTIN4,
SELENOP, ALB, TRPV4, KDM3B, EPPK1, CYP7A1, DNAH17, INPP4B, ZNF317, CNOT6, MYOM2, RANBP17, NUP155, LIN37, ACADL, PCDHGB3, FREM1, ZSCAN22, MYH9, RNF175, LTBP4, TBCC, CDH22, NEFM, CENPI,
VWA8, STAP1, PRSS55, GBP4, NEDD9, UGT3A2, HMCN1, RAG1, ALOXE3, MBP, TDRD12, OR2AJ1, VPS13B, TRIM10, POTEJ, NSL1, NOTCH4, FLNA, RTL9, FAM234A, TMPRSS7, ZNF800, HERC1, MRPL1, NT5DC3,
ZC3H13, OR51S1, FMR1, MTR, ZMYM4, KEAP1, FCMR, ZNF528, OPRK1, CRY1, RNF17, TNKS, OTP, H2AC12, DNAJC13, ELP1, TM4SF20, CEP128, ITPKB, ACSS2, DPYSL2, OR5J2, EZH2, MFN2, INTS5,
CLEC4D, ARHGEF33, KBTBD8, NUP210L, RYR1, CDK18, PLEK, MGAM, ACVR2A, PCF11, PPAN-P2RY11, GRB14, VCAN, YEATS2, TTI1, OR2L3, DIDO1, MEGF6, MYH15, DZIP3, FRMD6, ADAMTS7, ZNF43, AMBP, DNAI4,
TOX, HEATR4, MYO18A, ANGPT4, TMEM79, KLHL24, CHD8, TCEA1, ALG13, CYP24A1, DNAI3, PLD1, CCDC69, DLC1, PDGFRA, KHDRBS3, OR4C13, TMOD4, GSAP, SLC6A9, FCGBP, FAM91A1, TRAPPC2B, SVEP1, FOLH1B,
UBXN2A, NTMT1, NOX4, TRIP12, ALMS1, DNAH8, GIMAP8, BCL6B, ARID2, NECTIN1, ITPR1, GDI2, MPDZ, CAPRIN1, TENT4A, DTX3L, SOHLH1, CCDC191, KCNH7, OR13C5, SCUBE1, TAF1B, ZSWIM8, MORC1, KIF4B,
HARS2, PRR16, ABHD3, PLPP7, AGAP3, CNTN6, HDHD3, CDR2L, KPNA5, GOLGB1, PTPN7, IL1RAPL1, DSEL, EDNRB, GRHL2, COL1A2, PLXNA2, MAGEC1, ECEL1, HRNR, WDR89, FIBCD1, ERCC6L2, OBSCN, NALCN,
MCF2, CD79A, ARHGAP28, TIMP2, HFM1, GRIK3, TTLL7, HAND1, OR51H1, NLRP3, SGPP2, GLI2, RXFP3, RAB11FIP1, FCER2, MGA, ZCCHC17, CSMD3, BCLAF1, APOE, PEX5L, NOS3, CR1, ACE, MTMR7,
RPA1, AMBRA1, ANKS1B, DPY19L4, MYO9A, CRAMP1, TDRKH, DDR1, ABCA7, XPO6, CGA, UGT1A5, COG2, KANK1, CEACAM5, REG3G, SCGB1C1, XRN1, SLC45A3, ZNF786, HYDIN, ARPC5, GAL3ST3, DCTN2, SRGAP3,
LPP, SH3TC1, TP53, SAMM50, PSTPIP2, GRIK5, LYST, CDK5RAP2, CCDC141, OR2J2, ZNF543, RYR2, GPSM1, ZNF708, AGT, SPEN, OR6Y1, CYP7B1, USP34, EHMT2, POLQ, LAMA3, SLC35G2, HTT, CCDC89,
CCDC144A, BTBD1, PTPRK, SYNGR1, TOM1L2, AARS1, COL12A1, CYP4F3, MACF1, ZNF569

Gene set: SHP-77
